Organism: Mus musculus (genes given as human orthologs)
Source: Harmonizome dataset Allen Brain Atlas Adult Mouse Brain Tissue Gene Expression Profiles
Set type: tissue
Association: gene-tissue associations by differential expression of gene across tissues
Measurement: gene expression by in situ hybridization

High expression (381):
SYDE2 ZBTB14 TBXA2R TFAP2E OR51A7 PRSS37 SRSF7 BICDL2 IL36R CENPH ITPRIP LHX6 NR2C1 NT5C1B TP73 HYAL2 FAM227B ZNF667 OR51F2 PIERCE2 WFDC9 TIFA LSG1 TBC1D16 SACK1B
NLRC5 OR1I1 AUNIP PTGS1 ARX HTR7 ALDH1B1 CA1 CDCA7 ZSWIM5 WNT3A IL36A DDB2 LMLN H2AZ2 GOLGA7 RGS9BP BCAP29 NCAPH PHKA1 ZC3H12D EBNA1BP2 PHOSPHO2 SLC40A1 LRIF1
PDE11A RBPJL DZIP1L DDX52 TRIM55 DLX6 TOX4 GTSF1L PAPOLB PGPEP1L MB KLHL5 LOC101929469 APOBEC4 SELENBP1 PDYN SPOUT1 AKAP1 TAAR5 ADAMTS18 FOXM1 TXNDC2 INSYN2A POLR3B DOCK2
OR6F1 BUB1B ALOX15 C1QC COP1 OPRK1 SEMA3C HIRIP3 GPANK1 HMGXB3 PCDH8 DRD5 TMED1 PSAPL1 GP1BB WDCP SHKBP1 CDC27 MED16 KCNK4 SLA2 RTL1 HAPLN1 TRIM59 PEX7
MSX2 DUSP29 SLC26A3 CD53 ATP7B CATSPER3 KLHL29 C1QA IL36B GTF3C6 CFAP70 KLHL7 MYO1A SERPINB2 CD79B GPR149 BRMS1 OR5A1 TEX56P RPF2 TBL3 BCCIP RMDN1 CHAD RBM12
CHRNA10 GNB4 DRD3 HMGB4 MCCC2 PPP1R2 SLMAP MOB1A ZBTB20 AAMP NPY2R GAD2 PUS7 FNDC11 CSMD3 PLA2G3 WDR74 MAGOHB FMO5 TCERG1L POU3F4 SYTL5 PDS5B TMTC2 LSM10
PHC1 TSC2 GAD1 BANF2 TRIQK CTC1 AGER LHFPL4 CRYZL1 TMEM86A DBR1 FPGS SLC39A2 GPR83 SOFU1 MAGI3 ZFP64 SYT6 GABRG3 PNMA2 ROBO1 LOC646862 GNGT1 ADH5 CRABP1
KIF11 CD1D EZR GPR6 XPO1 POU3F2 PCCA ANKRD45 DRD1 CCDC6 ZNF217 CPLANE2 GNAL CASP6 PTAFR RINL RBM28 HEXB SYCE1 RING1 NEU3 TATDN3 CD209 RXFP2 ACTR5
PTK6 FRMPD2 MYL6B HSF2BP RIC8B IFT70B CD163 TAL2 NUP205 CHRNA2 GABRG1 FAM114A2 SERPINA9 CHMP1B ITGB1BP1 ZBTB2 GTF3A CCR10 DAAM1 ELFN1 GPR62 ATP11B CACNA2D3 DICER1 ALK
SPINDOC IFT74 GRM7 SERTAD4 ADAMTS5 ACTRT2 SLC32A1 GPBP1L1 GALR1 PIERCE1 SLC28A3 SLC30A5 ADORA2A ZNF446 TNFSF18 RBBP9 MEGF10 CDX1 LHX9 MRM2 ZNF595 RAB27B RGS2 GBX1 TICAM1
PTGES SIM2 PDE10A CPSF4 RXFP3 TAC3 DRC4 CNOT10 ADRA2C LSM11 PCDH11X GLT6D1 CYP17A1 SRD5A2 SBK3 H2AC15 TACR1 DCLRE1C TNFSF14 SLC30A2 GADL1 GPRIN3 ZNF383 ZNF205 CATSPERG
WNT16 CARTPT PAOX TPGS2 GRID1 RGS20 ACTBL2 NT5DC1 SORCS3 ANKAR FAM53A GALR2 C5AR2 METTL1 RBM14 GPR19 PDE1C DOCK10 GSTO1 FGF6 MEST CNIH4 AR NFATC3 BCL11B
TOP1 ECEL1 THUMPD1 SLC34A3 TMEFF2 MSL3 DMRTA1 SIGIRR RNPEP IRF8 SELPLG EVPL TXNDC5 PBX3 ELMO1 ALG10 IGF1 LTO1 NLRP3 NHEJ1 MBIP TEX36 TCF21 TPO ERBB4
DOCK6 LYPD1 ACSF3 SH3GL3 COL6A1 NPEPL1 USP50 FLRT3 DAPK2 ZNF250 RFC1 BPIFA1 RPS6KA4 SEC61A2 RGS9 ADARB2 TMEM131L SLC17A8 KCNK16 CRH ZNF655 MCHR1 SYCN NTS CCNA2
BEX4 CFTR TRIM6 MID2 WFS1 LYPD3 JMY ABRACL RFC2 AP4M1 DIAPH3 GAN DGAT2 CIMIP6 SLFN5 PTPN23 EFCAB11 VCL NUSAP1 TGFBR1 TEDC1 HOXA10 GPC3 TAB1 KCNA5
MORN1 ARAF RRAGA C14orf39 IGSF6 ZP3

Low expression (374):
MSANTD1, CSNK1G3, FBLN7, CIITA, GPRC6A, SH3TC1, BCDIN3D, OSTN, EPG5, CFAP299, CACNA1S, SPMIP8, GPATCH2, CRYBG1, TAS1R2, TMED6, HEMK1, LSMEM1, CDON, MAP2K2, CIMIP4, SPICE1, SACK1E, RAB43, ZIC3,
CKMT2, NRN1L, C1orf56, HSH2D, ARHGAP9, ERI1, MCM9, PIN1, OTOP1, VGLL4, TBC1D12, NAA20, SH2D4A, KCNJ3, CD19, CRISP1, MED22, NOL10, MYADM, PAPLN, CBX8, KIF1C, ELP4, PRDX4, TIGD5,
TRIML1, PPP1R14D, NOP10, MATCAP1, UBQLN3, WDR25, ARAP1, PIGG, DMRTB1, TMEM106A, FRMPD1, ARHGEF28, RPTN, OXNAD1, C5AR1, FBLN5, INA, ITGA7, UBXN1, ACADM, UPP1, FTH1, HSD17B14, ADAM2, TEX30,
SLC25A20, CPEB1, UPK1A, SLC38A12, CCDC39, NMNAT1, ENDOV, TMEM221, GML, UNC119B, GINS4, TMPRSS11F, TG, PALM2AKAP2, HMCN1, ASB12, CYSLTR1, FXYD3, OR4D6, DAB2IP, LEPR, SPA17, CXXC5, TERB1, DHPS,
YAE1, CWF19L2, PSMC3, POLR1C, ATAD2, DCAF4, USP44, ELL2, ARAP2, MYF5, TDRD9, TADA1, SLC30A3, RTN4RL2, PFN1, RENBP, MANBA, HDHD3, DDX56, ZNF665, WIZ, ZPLD1, OTC, BMP6, LIAT1,
GRAMD2A, CYP4F2, MBD1, RIMS4, TTLL7, FSIP1, GTPBP3, RTP2, OSM, SHOX2, SULT6B1, TERB2, TMEM216, EML4, APBA1, STAP2, NOTUM, NUDT22, DDX4, TGS1, GNPTAB, TCAF2, B3GALT4, HES2, BMP5,
CARMIL2, PARP14, AP3M1, ARFIP1, CD40LG, KRT8, AFF1, NOX3, STARD13, CD164L2, TRIM14, FAAH, EFR3A, ZNF420, CEP57, OR3A3, PLPPR1, TMEM154, ABHD16B, SLC43A1, SOCS4, ZNF8, PCSK2, NID2, DUOX1,
AARD, KIAA0825, KLHL27, SLC51B, LCP2, TOMM22, ADORA1, OOSP2, ITGB6, VEGFD, FAM8A1, RBFA, ALLC, WRAP53, MTCH2, HAUS3, SPMIP3, DARS1, TSPAN12, LAMC2, TBC1D1, ADAT2, GLYCTK, CFLAR, FMO4,
WASHC5, DHX37, UBAP1, CHLSN, TMEM82, NEXN, SCRT2, MRPS34, RNASEH1, DENND3, MYH3, RAB10, SMC4, GALE, ADGRA2, GOLPH3, MORN5, IRGM, OTOG, USP36, CLEC4F, NECAB3, KRT73, CD3D, CLEC12B,
TNKS2, DDX11, GLI2, ELOVL2, VSIG10, NRN1, SPRED2, DHX29, CDH26, MAPK13, CHEK2, VMP1, OCSTAMP, CCDC186, SNAP23, SPATA20, TSLIG1, METTL21C, LIG3, MATN3, PTPN3, OR2B11, LYZL4, RAB38, MYO7A,
TMEM52B, LARP6, TLE6, HELB, LARGE2, ID2, FAM171A2, KPNA1, TRMT44, KRTAP15-1, FGF5, GAB3, PPARG, PIK3C2A, MED20, SPATA4, IGFBP6, RNF217, MCM2, ZFP2, TDP2, ZBTB26, GFRAL, INSC, DAB2,
SSNA1, CLINT1, OR5J2, PUS7L, C3, PARP10, MRPL11, PCDHB11, KCNMB2, CRACR2B, SALL4, C1QTNF9B, MYBPC1, MREG, RNF41, CLHC1, LIM2, MAGEE2, NKPD1, SPATA2, TREML2, ADPRHL1, DAPK3, POGLUT1, RTEL1,
TPT1, ZNF317, ARL1, SLC35C1, NFIB, PIGX, FBXL15, ZBTB42, LPXN, TAAR2, OAS3, GLB1, TAPT1, RPE65, TSEN2, ZNF800, ETV6, MRPL47, TRPV4, EPHB4, MEF2B, CLTRN, SLAMF9, GABBR2, PSD4,
THG1L, EFR3B, STK3, JAGN1, ZC3HAV1L, ARSA, HBEGF, RNF222, EEF1AKMT1, LMAN2, ALG1, IL5RA, ADORA2B, CD3G, CLEC16A, EDEM2, PSMD2, VPS13A, INHBB, MAFG, FOXI1, SLC2A6, CSNK1D, IFNB1, PLA2G2D,
ALDH7A1, ZNHIT2, TYMP, ZNF48, KATNB1, SUDS3, ZSWIM8, PRSS56, SCEL, PTPN7, SLURP1, SNAP29, IQUB, PHF7, NFIC, C2orf76, GJA8, MAN2A1, PHPT1, PGK2, ERRFI1, C12orf42, TICAM2, KLHL26

Gene set: intermediate stratum of SeDg
